# GO0031670 cellular response to nutrient

Organism: Rattus norvegicus
Source: miEAA, miRWalk GO mature

microRNAs (5):
rno-let-7a-5p, rno-let-7d-5p, rno-let-7e-5p, rno-let-7e, rno-miR-494-3p
